Organism: Homo sapiens
Source: Enrichr library GWAS Catalog 2025
Set type: genes mapped to variants associated with a trait
Resource: https://www.ebi.ac.uk/gwas

Genes (201):
ABCC4 ABHD8 ABO ACTL7A ADAM29 ADCY3 ADCY9 ADSS1 AHRR AKAP9 ALCAM AMFR ANKLE1 ANKRD16 ANXA13 AP4B1 APOBEC3A APOBEC3B ARHGEF5 ARHGEF6 ARRDC3 ASIP ASTN2 ATAD5 ATF7IP
ATG10 ATXN1 BABAM1 BAIAP2 BARX2 BCAT1 BCL2L11 BCL2L15 BRCA2 CASP8 CCDC170 CCDC88C CCND1 CCNE1 CDCA7 CDCA7L CDH2 CDKAL1 CDKN2A CDKN2B CDYL2 CFL1 CHEK2 CHST9 CLIC6
CLK1 CMSS1 CNTNAP1 COL1A1 COX11 CREB5 CTNNA2 CUX1 CYP19A1 DCLRE1B DLX1 DLX2 DNAH11 DNAJC1 EBF1 ECHDC1 EIF2S2 ELL EMID1 ERBB4 ESR1 ESRRG EWSR1 EXO1 FAR2
FBH1 FBN1 FGF10 FGF19 FGF3 FGF4 FGFR2 FILIP1L FLACC1 FOXP1 FOXQ1 FTO GALC GAREM1 GATAD2A GIPR GLG1 GRHL1 GRIK1 HELQ HIPK1 HIVEP3 HNF4G HSPA4 HYCC2
IGFBP5 INHBB ISYNA1 ITPR1 KANSL1 KCNN4 KLF12 KLF4 KLF5 KLHDC7A L3MBTL3 LGR6 LMO4 LMX1B LRRN2 LSP1 LTO1 LYPD5 MAP3K1 MCM8 MDM4 METAP1D MIER3 MLLT10 MRPS30
MRTFA MTCL1 MUS81 MYC MYEOV N4BP2L1 N4BP2L2 NBPF10 NCOA1 NDUFB3 NEK10 NOBOX NREP NRIP1 NTN4 OTUD7B OVOL1 PAX9 PDE4D PEX14 PHLDA3 PIDD1 PIK3C2B PIK3R3 PLA2G6
POGLUT3 PPIL3 PRC1 PTHLH PTPN22 PTPN7 RAB3C RAD23B RAD51B RALY RANBP9 RHBDD3 RIN3 RNF115 RNF146 ROPN1L RUNX1 SETBP1 SIAH2 SLC25A21 SLC45A1 SLC4A7 SMG9 SNRNP27 SNX32
SSBP4 SYT14 TAB2 TBX3 TCF7L2 TENT5A TERT TET2 TGFBR2 TMEM45B TNFSF10 TNIP3 TOX3 TRAK2 TRIM46 TSPAN16 UBE2T VGLL3 WDR43 XRCC6 ZBTB38 ZC3H11A ZMIZ1 ZNF283 ZNF365
ZNF577

Set: BREAST CANCER
